Disease: amnestic disorder
Species: Rattus norvegicus
Database: Alliance of Genome Resources disease annotations
Description: A cognitive disorder where the memory is disturbed or lost and involves the loss of memories previously established, loss of the ability to create new memories, or loss of the ability to learn new information.
Identifier: DOID:10914
Synonyms: amnesia; amnesia memory loss; amnesias; Amnestic State; amnestic syndrome; Global Amnesia
Parent terms: is a cognitive disorder; is a Memory Disorders
Child terms with annotated genes: retrograde amnesia (1); Alcohol Amnestic Disorder (2)
Evidence codes: IDA direct assay; IEA electronic annotation; IEP expression pattern; IMP mutant phenotype

Associated genes (13):
- Gja1 (gap junction protein, alpha 1): implicated, IMP PMID:22665389
- Bche (butyrylcholinesterase): implicated, IMP PMID:21771623
- Irs3 (insulin receptor substrate 3): implicated via orthology, IEA based on chico (Dme)
- Irs1 (insulin receptor substrate 1): implicated via orthology, IEA based on chico (Dme)
- Mapt (microtubule-associated protein tau): implicated via orthology, IEA based on MAPT (Hsa), tau (Dme)
- Creb1 (cAMP responsive element binding protein 1): implicated, IDA PMID:31400468
- Irs2 (insulin receptor substrate 2): implicated via orthology, IEA based on chico (Dme)
- Ppargc1a (PPARG coactivator 1 alpha): marker, IEP PMID:32198124
- Hrh3 (histamine receptor H3): implicated, IDA PMID:17276409
- Cartpt (CART prepropeptide): marker, IEP PMID:32198124
- Htr7 (5-hydroxytryptamine receptor 7): implicated, IMP PMID:18570192
- Drd3 (dopamine receptor D3): implicated, IMP PMID:15619116
- Bdnf (brain-derived neurotrophic factor): marker, IEP PMID:31400468

Further genes annotated to more specific terms (3):
Avp Pomc Ptgs2
